Relations of Homo sapiens ZNF283 in curated interaction databases, through Pathway Commons

ZNF283 interacts with CBX3 (IntAct) [PMID 21888893]; RNF4 (BioGRID) [PMID 29180619].